Organism: Canis lupus familiaris
Source: Gene Ontology annotations
Aspect: cellular component
Evidence codes: IBA biological aspect of ancestor; IEA electronic annotation

Genes annotated directly (1):
- ODAD3 (outer dynein arm docking complex subunit 3): is active in, IBA | located in, IEA

Genes annotated directly: located in, IEA (5):
CROCC, KIF5B, PJVK, PSEN1, SPAG5

GO term: ciliary rootlet
A cytoskeleton-like structure, originating from the basal body at the proximal end of a cilium, and extending proximally toward the cell nucleus. Rootlets are typically 80-100 nm in diameter and contain cross striae distributed at regular intervals of approximately 55-70 nm.
Identifier: GO:0035253
Synonyms: cilial rootlet; cilium rootlet
Parent terms: is a cellular anatomical structure; part of cytoskeleton; part of cilium
